Paraquat
Homo sapiens, Harmonizome dataset CTD Gene-Chemical Interactions

An organic cation that consists of 4,4'-bipyridine bearing two N-methyl substituents loctated at the 1- and 1'-positions. (Chemical Entities of Biological Interest Ontology, CHEBI_34905)

Link: http://ctdbase.org/detail.go?type=chem&acc=D010269
Set type: chemical
Association: gene-chemical associations by manual literature curation
Measurement: association by literature curation

Genes (262):
SRPK2, GDNF, HDAC4, PARK7, PGF, BAD, SRSF6, MT3, CYP2E1, BAK1, COX5A, NCF2, PRKAA1, LRRK2, ACE, PRNP, EIF2A, NFKB1, TXN2, PSMB5, PCNA, GLUL, CASP3, EPO, VAPB,
ACHE, ARL2, COX4I1, CCS, FOXO3, PRDX3, RPS6KB1, COX6C, FYN, ENO1, ERCC6, HTRA2, MT1A, MAPK11, PPARGC1A, TOLLIP, EGFR, BCL2, BRCA1, SRSF2, CAT, NEFM, SOD1, TXNL1, SYT1,
NFKBIA, SCGB1A1, HSPA1L, ANXA2, MAP1LC3B, ATF6, SRSF1, CHRNB2, SNCA, HDAC7, IL6, EDEM1, GSTT1, CHAT, ATP13A2, APEH, SQSTM1, CMA1, TGFB1, VIP, GABBR1, SLC6A3, NQO1, CTNNB1, BAX,
ACO2, PARP1, CX3CR1, MAPK8, MTOR, PRDX6, NGB, GCLM, GSR, CCL20, AIFM1, SERPINH1, ALAS1, STX1B, PPARG, LMNB1, HSPA5, APOD, CCN2, HOXB13, GSTT2, LGALS3, PROP1, FTL, AGTR1,
MMP2, VNN1, CASP12, CAPN1, FTMT, GRK2, PRKN, ALAD, EIF2AK3, PPARA, CASP9, GPX1, EDN1, CYP1A2, CASP7, GLRX, TLR4, ENO2, IFNG, CBL, UGT1A6, PTGS2, GAPDH, CHRNA6, SFTPB,
NOX1, TXN, SYN1, SLC8A1, NEFL, MAPK1, MEF2C, ACTA2, POR, SLC7A11, PRKAA2, TXNRD1, NEFH, MAPK9, APEX1, GRIA2, MPO, S100B, SMAD3, IL1B, SRSF5, ADCYAP1, HMOX1, IL10, VIM,
CYCS, PINK1, ATG5, CXCL8, KL, ALB, KIT, COX5B, NDUFS4, PSMC5, MT-CO2, CASP1, RELA, SLC16A1, GFAP, SRSF3, VAPA, PTGDS, HSPD1, ERN1, TIMP1, IL1A, PRKD1, TH, PRKCD,
CREB1, SOD2, TNF, PRDX1, MAPK3, MAP2K3, CYP1A1, BECN1, MMP9, NFE2L2, FOS, XBP1, CAPN2, MAPT, GSTP1, PRDX2, TXNIP, SLC38A3, SLC32A1, ACO1, DNAJB1, PML, MAPK14, SFTPA1, POU1F1,
IGF1, HNRNPC, GPX4, NR1I2, XDH, CPLX1, ATP2A2, SRPK1, SCG3, PTPN6, ICAM1, CCL2, BCL2L1, SRSF4, PDGFRA, GMFB, NOS2, DRD4, ATG12, SLC47A1, DIABLO, RELB, CASP8, SFTPD, ULK1,
TP53, CREBBP, GAD2, ABCB1, BCHE, GCLC, DMD, CXCL2, GSK3B, SHC1, UCP2, S100A1, SYP, GSTA4, GHR, TSC2, SLC22A2, SIRT1, MET, SYN2, AAAS, ANXA1, JUN, NOS3, STX1A,
GOT1, AGT, DDIT3, OTC, EIF2S1, GPT, SMN1, PLCB2, ITGAM, MAP3K5, SLC18A2, TRPC3
